# regulation of growth rate

Organism: Homo sapiens
Source: Gene Ontology annotations
Aspect: biological process
Evidence codes: IDA direct assay

Any process that modulates the rate of growth of all or part of an organism.

Genes annotated directly (1):
- BNIPL (BCL2 interacting protein like): involved in, IDA PMID:12681488

Further genes annotated to more specific terms (4):
TMPRSS4, GHRL, RFTN1, ARMC10

Identifier: GO:0040009
Parent terms: is a regulation of growth
Child terms with annotated genes: positive regulation of growth rate (3); negative regulation of growth rate (1)
